Set: synaptic transmission, cholinergic (GO:0007271)
Species: Caenorhabditis elegans
Database: WormEnrichr library GO Biological Process AutoRIF Predicted zscore
Set type: genes predicted for the term from their co-expression with genes already linked to it

Genes (200):
aat-5, abts-3, acy-1, acy-2, aex-3, amt-3, apt-9, arcp-1, avr-14, bug-1, C03H5.6, C26D10.6, C29H12.6, cab-1, cah-6, cal-4, camt-1, ccb-1, cdka-1, cest-19, cha-1, che-12, cho-1, ckr-2, cla-1,
clh-2, clip-1, cmk-1, cpna-5, daf-37, daf-5, dgk-1, dgk-3, dgk-5, DH11.5, dmsr-1, dmsr-8, dop-1, dop-2, dop-5, dyn-1, eat-4, egl-10, egl-19, egl-2, egl-21, egl-8, exp-2, F10E7.9, F19C6.3,
F20D6.8, F21D12.3, F28E10.1, F32B5.7, F54C9.7, F54G2.1, flp-1, fmil-1, frm-3, frm-8, frpr-9, gar-1, gar-2, gbb-1, gbb-2, glb-25, glc-3, glr-5, gnrr-4, gpa-7, gpcp-1, grk-2, H01G02.3, H10E21.5, H11E01.3,
hif-1, ida-1, ilcr-1, inx-1, jip-1, jnk-1, jph-1, K05F1.6, kcc-2, kcnl-1, kcnl-3, kin-1, klp-4, kvs-3, lad-2, lec-3, lev-10, lgc-39, lgc-46, lgc-56, lgc-58, lge-1, lim-9, lin-14, madd-4,
marc-5, max-1, mec-1, mfsd-6, mgl-2, mgl-3, mig-39, mpz-1, nca-2, ncx-4, nep-11, nep-21, nep-26, nhr-1, nlp-14, npr-16, npr-2, npr-3, npr-7, nrsn-1, nrx-1, nssp-70, olrn-1, pde-1, pde-4,
pdfr-1, pghm-1, pitp-1, plc-1, pll-1, prhg-1, ptl-1, ptp-3, qui-1, rab-3, rbf-1, rga-6, rgs-6, rhgf-1, rimb-1, rpy-1, sad-1, sbt-1, scd-2, seb-3, shl-1, sipa-1, slo-1, slo-2, snt-4,
sol-1, srsy-2, sul-2, syd-1, T12A7.2, T28D6.4, T28D6.5, tag-180, tax-6, tbc-16, tbc-8, tmc-1, tom-1, tpa-1, trk-1, trp-2, twk-17, twk-2, twk-39, twk-43, tyra-3, ubc-17, unc-1, unc-10, unc-103,
unc-104, unc-13, unc-14, unc-16, unc-17, unc-18, unc-2, unc-25, unc-31, unc-36, unc-41, unc-43, unc-58, unc-7, unc-73, unc-77, unc-79, unc-80, unc-9, VM106R.1, W05H12.1, Y54G2A.26, Y73F8A.5, ZC581.9, ZK265.7
